# prenyltransferase activity

Organism: Candida albicans SC5314
Source: Gene Ontology annotations
Aspect: molecular function
Evidence codes: IBA biological aspect of ancestor; IEA electronic annotation; IMP mutant phenotype

Catalysis of the transfer of a prenyl group from one compound (donor) to another (acceptor).

Genes annotated directly (3):
- CAALFM_CR10600CA (4-hydroxybenzoate octaprenyltransferase): enables, IEA
- RER2 (ditrans,polycis-polyprenyl diphosphate synthase): enables, IMP PMID:24875421
- CAALFM_CR00570WA (trans-hexaprenyltranstransferase): enables, IBA

Further genes annotated to more specific terms (11):
- BET2 (Rab geranylgeranyltransferase)
- BET4 (Rab geranylgeranyltransferase)
- BTS1 (farnesyltranstransferase)
- CAALFM_C502040WA (protoheme IX farnesyltransferase)
- CDC43 (protein geranylgeranyltransferase type I subunit)
- ERG20 (bifunctional (2E,6E)-farnesyl diphosphate synthase/dimethylallyltranstransferase)
- ERG9 (bifunctional farnesyl-diphosphate farnesyltransferase/squalene synthase)
- NUS1
- RAM1 (protein farnesyltransferase)
- RAM2 (bifunctional protein farnesyltransferase/protein geranylgeranyltransferase)
- SRT1 (ditrans,polycis-polyprenyl diphosphate synthase)

Identifier: GO:0004659
Parent terms: is a transferase activity, transferring alkyl or aryl (other than methyl) groups
Child terms with annotated genes: protein prenyltransferase activity (5); 4-hydroxybenzoate polyprenyltransferase activity (1); protoheme IX farnesyltransferase activity (1); squalene synthase [NAD(P)H] activity (1); prenyl diphosphate synthase activity (6)
